# paraxial mesoderm formation (GO:0048341)

Organism: Mus musculus
Source: miEAA, GO Annotations indirect mature

microRNAs (49):
- mmu-miR-1187
- mmu-miR-1192
- mmu-miR-1195
- mmu-miR-1198-5p
- mmu-miR-1199-5p
- mmu-miR-140-5p
- mmu-miR-142a-5p
- mmu-miR-146a-5p
- mmu-miR-154-5p
- mmu-miR-184-3p
- mmu-miR-1943-5p
- mmu-miR-1954
- mmu-miR-1b-5p
- mmu-miR-24-3p
- mmu-miR-26a-5p
- mmu-miR-26b-5p
- mmu-miR-297b-3p
- mmu-miR-3065-5p
- mmu-miR-3089-5p
- mmu-miR-340-5p
- mmu-miR-344d-3p
- mmu-miR-344e-3p
- mmu-miR-369-3p
- mmu-miR-374b-5p
- mmu-miR-410-3p
- mmu-miR-449a-5p
- mmu-miR-466a-3p
- mmu-miR-466a-5p
- mmu-miR-466b-3p
- mmu-miR-466c-3p
- mmu-miR-466d-3p
- mmu-miR-466d-5p
- mmu-miR-466e-3p
- mmu-miR-466e-5p
- mmu-miR-466i-5p
- mmu-miR-466k
- mmu-miR-466l-5p
- mmu-miR-466m-3p
- mmu-miR-466n-5p
- mmu-miR-466o-3p
- mmu-miR-466p-3p
- mmu-miR-466p-5p
- mmu-miR-467g
- mmu-miR-495-3p
- mmu-miR-511-3p
- mmu-miR-5125
- mmu-miR-541-5p
- mmu-miR-544-3p
- mmu-miR-883a-5p
